microRNA set: transforming growth factor beta receptor signaling pathway involved in primitive streak formation (GO:0090010)
Species: Mus musculus
Database: miEAA, GO Annotations indirect mature

microRNAs (4):
- mmu-miR-466f-3p
- mmu-miR-466n-3p
- mmu-miR-467f
- mmu-miR-669m-3p
